Organism: Rattus norvegicus
Source: Rat Genome Database disease ontology annotations
Evidence codes: ISO sequence orthology; ISS sequence or structural similarity

Genes annotated directly (1):
- Pibf1 (progesterone immunomodulatory binding factor 1): ISO from OMIM; ISO from ClinVar PMID:25741868; ISS from MouseDO

Disease: Joubert syndrome 33
A Joubert syndrome that has material basis in homozygous or compound heterozygous mutation in the PIBF1 gene on chromosome 13q21.
Identifier: DOID:0080279
Synonyms: JBTS33; PIBF1-RELATED CONDITION
Parent terms: is a Joubert syndrome
